# Aceruloplasminemia

Organism: Homo sapiens
Source: Enrichr library Rare Diseases GeneRIF Gene Lists
Set type: genes associated with a disease
Resource: https://www.ncbi.nlm.nih.gov/gene/about-generif

Genes (10):
APP ATP7B C3 CP FXN HAMP SLC33A1 SLC40A1 TGFB1 TMPRSS6
